Gene set: PMC11462941-CAS-115-2947-s001.pdf-147-THAP9_THAP9
Species: Homo sapiens
Database: Harmonizome dataset Rummagene Transcription Factor Associations 2026
Study: PMC11462941
Set type: transcription factor
Association: gene-transcription factor associations from automated text-mining of biomedical literature
Measurement: association by text-mining

Genes (45):
ABHD2, ALX1, ANKRD44, ARHGAP6, BCL3, CFAP90, CLDN15, CREBBP, DISP1, DOCK7, DOK1, DPYSL4, DUSP22, GIGYF2, IRF3, KIAA2013, KLHL29, LRRC49, MEAF6, METTL8, MIDN, MRPL14, MTERF2, MTRR, MYB,
NAA25, NOXA1, OCRL, PRC1, PRKRIP1, RBMX2, RNASET2, SASS6, SEPTIN4, SLC25A21, SMPDL3A, SNAPIN, ST3GAL2, SUCLA2, TBCD, TMEM107, UBR7, WWC2, ZDHHC1, ZNF490
